Organism: Homo sapiens
Source: miEAA, NPInter mature

microRNAs (30):
- hsa-miR-378d
- hsa-miR-760
- hsa-miR-670-5p
- hsa-miR-382-5p
- hsa-miR-378a-5p
- hsa-miR-331-3p
- hsa-miR-299-3p
- hsa-miR-320b
- hsa-miR-320c
- hsa-miR-135b-5p
- hsa-miR-615-3p
- hsa-miR-212-5p
- hsa-miR-378h
- hsa-miR-1306-3p
- hsa-miR-1251-5p
- hsa-miR-4429
- hsa-miR-5195-3p
- hsa-miR-378f
- hsa-miR-151a-3p
- hsa-miR-145-3p
- hsa-miR-378i
- hsa-miR-378b
- hsa-miR-320d
- hsa-miR-149-3p
- hsa-miR-378c
- hsa-miR-151b
- hsa-miR-136-3p
- hsa-miR-378e
- hsa-miR-218-1-3p
- hsa-miR-422a

microRNA set: C1orf61
